GO term: U1 snRNP
Species: Caenorhabditis elegans
Database: Gene Ontology annotations
Description: A ribonucleoprotein complex that contains small nuclear RNA U1, a heptameric ring of Sm proteins, as well as several proteins that are unique to the U1 snRNP, most of which remain associated with the U1 snRNA both while the U1 snRNP is free or assembled into a series of spliceosomal complexes.
Identifier: GO:0005685
Synonyms: snRNP U1
Parent terms: is a spliceosomal snRNP complex
Aspect: cellular component
Evidence codes: IBA biological aspect of ancestor; IEA electronic annotation

Genes annotated directly: part of, IBA (13):
F40F8.11, prp-39, prp-40, rnp-2, rnp-3, rnp-7, snr-1, snr-2, snr-3, snr-4, snr-5, snr-6, snr-7

Genes annotated directly: part of, IEA; IBA (4):
snrp-3, luc-7L, luc-7L3, Y119D3B.12
